ExsB iModulon
Pseudomonas aeruginosa PAO1, iModulonDB, dataset precise411

Regulator: ExsB
Function: T3SS system
Category: Secretion System
Overlap with the known regulon: precision 33%, recall 100%
Method: independent component analysis of an RNA expression compendium
Expression variance explained: 0.92%

Member genes:
- exoT (PA0044): exoenzyme T [Function unknown]
- pscU (PA1690): translocation protein in type III secretion [Intracellular trafficking, secretion, and vesicular transport]
- pscT (PA1691): translocation protein in type III secretion [Intracellular trafficking, secretion, and vesicular transport]
- PA1692: translocation protein in type III secretion [Intracellular trafficking, secretion, and vesicular transport]
- pscQ (PA1694): type III secretion system protein [Cell motility]
- pscP (PA1695): translocation protein in type III secretion [Function unknown]
- pscO (PA1696): translocation protein in type III secretion [Function unknown]
- PA1697: type III secretion system ATPase [Cell motility]
- popN (PA1698): type III secretion outer membrane protein PopN [Function unknown]
- PA1699: hypothetical protein [Function unknown]
- PA1700: hypothetical protein [Function unknown]
- PA1701: hypothetical protein [Function unknown]
- PA1702: hypothetical protein [Post-translational modification, protein turnover,and chaperones]
- pcrD (PA1703): type III secretory apparatus protein PcrD [Intracellular trafficking, secretion, and vesicular transport]
- pcrR (PA1704): transcriptional regulator PcrR [Function unknown]
- pcrG (PA1705): type III secretion regulator [Function unknown]
- pcrV (PA1706): type III secretion protein PcrV [Function unknown]
- pcrH (PA1707): regulatory protein PcrH [Function unknown]
- popB (PA1708): translocator protein PopB [Function unknown]
- popD (PA1709): translocator outer membrane protein PopD [Function unknown]
- exsC (PA1710): exoenzyme S synthesis protein ExsC [Function unknown]
- PA1711: hypothetical protein
- exsB (PA1712): exoenzyme S synthesis protein ExsB [Function unknown]
- exsA (PA1713): exoenzyme S transcriptional regulator ExsA [Transcription]
- exsD (PA1714): hypothetical protein [Function unknown]
- pscB (PA1715): type III export apparatus protein [Post-translational modification, protein turnover,and chaperones]
- pscC (PA1716): type III secretion outer membrane protein PscC [Cell motility]
- pscD (PA1717): type III export protein PscD [Signal transduction mechanisms]
- pscE (PA1718): type III export protein PscE
- pscF (PA1719): type III export protein PscF [Function unknown]
- pscG (PA1720): type III export protein PscG [Function unknown]
- pscH (PA1721): type III export protein PscH [Function unknown]
- pscI (PA1722): type III export protein PscI [Function unknown]
- pscJ (PA1723): type III export protein PscJ [Intracellular trafficking, secretion, and vesicular transport]
- pscK (PA1724): type III export protein PscK [Function unknown]
- pscL (PA1725): type III secretion system protein [Cell motility]
- exoY (PA2191): adenylate cyclase [Cell wall/membrane/envelope biogenesis]
- exoS (PA3841): exoenzyme S [Function unknown]
- PA3842: chaperone [Transcription]
